Compound: BARICITINIB
Species: Homo sapiens
Database: DGIdb

Targets (8):
- JAK2 (Janus kinase 2): inhibitor; ChEMBL, GuideToPharmacology, TdgClinicalTrial
- JAK3 (Janus kinase 3): inhibitor; GuideToPharmacology, JAX-CKB
- PTK2B (protein tyrosine kinase 2 beta): TTD
- GAK (cyclin G associated kinase): inhibitor; GuideToPharmacology
- AAK1 (AP2 associated kinase 1): inhibitor; GuideToPharmacology
- JAK1 (Janus kinase 1): inhibitor; ChEMBL, GuideToPharmacology, JAX-CKB, TdgClinicalTrial
- TYK2 (tyrosine kinase 2): inhibitor; GuideToPharmacology
- BMP2K (BMP2 inducible kinase): inhibitor; GuideToPharmacology
